# inositol catabolic process

Organism: Candida parapsilosis CDC317
Source: Gene Ontology annotations
Aspect: biological process
Evidence codes: IEA electronic annotation

The chemical reactions and pathways resulting in the breakdown of inositol, 1,2,3,4,5,6-cyclohexanehexol, a growth factor for animals and microorganisms.

Genes annotated directly (1):
- CPAR2_502150 (uncharacterized protein): acts upstream of or within, IEA

Identifier: GO:0019310
Synonyms: inositol breakdown; inositol catabolism; inositol degradation; vitamin Bh catabolic process; vitamin Bh catabolism
Parent terms: is a inositol metabolic process; is a polyol catabolic process
